Phenotype: ventral coiler
Species: Caenorhabditis elegans
Database: WormBase phenotype annotations
Description: A coiling body that bends ventrally.
Identifier: WBPhenotype:0000566
Parent terms: is a coiler

Genes whose perturbation gives this phenotype (2):
- syd-1 (Rho GTPase-activating protein syd-1): (allele) WBPaper00005543
- unc-55 (Nuclear hormone receptor unc-55): (allele) WBPaper00040787; (allele) WB:WBVar00143181
